Organism: Homo sapiens
Source: Probes & Drugs

Targets (8):
- CHRM5 (cholinergic receptor muscarinic 5): biochemical pActivity 5.9
- GPBAR1 (G protein-coupled bile acid receptor 1): cellular pActivity 9.14
- GPR183 (G protein-coupled receptor 183): cellular pActivity 5.17
- HRH1 (histamine receptor H1): biochemical pActivity 5.99
- OPRK1 (opioid receptor kappa 1): biochemical pActivity 5.95
- SLC6A2 (solute carrier family 6 member 2): biochemical pActivity 5.11
- TMEM97 (transmembrane protein 97): biochemical pActivity 5.41
- TSPO (translocator protein): biochemical pActivity 5.89

Compound: TC-G 1005
